regulated exocytosis
Xenopus tropicalis, Gene Ontology annotations

A process of exocytosis in which soluble proteins and other substances are initially stored in secretory vesicles for later release. It is found mainly in cells that are specialized for secreting products such as hormones, neurotransmitters, or digestive enzymes rapidly on demand.

Identifier: GO:0045055
Synonyms: regulated secretory pathway
Parent terms: is a exocytosis
Child terms with annotated genes: synaptic vesicle exocytosis (42); calcium-ion regulated exocytosis (11)
Aspect: biological process
Evidence codes: IBA biological aspect of ancestor

Genes annotated directly: involved in, IBA (6):
- rab11b (RAB11B, member RAS oncogene family gene 1)
- rab11b.2 (RAB11B, member RAS oncogene family, gene 2)
- rab11fip1 (RAB11 family interacting protein 1 (class I))
- rab11fip2 (RAB11 family interacting protein 2 (class I))
- rab11fip5 (RAB11 family interacting protein 5 (class 1))
- tmem79 (transmembrane protein 79)

Further genes annotated to more specific terms (44):
snap29, snap25, rims1, stx2, syt7, stxbp1, sdf4, prrt2, lman1l, syt11, rims3, cplx1, snapin, doc2a, syt1, znf385b, unc13b, syt4, cadps2, otof, syt13, LOC100491227, rims2, stxbp2, rph3a,
syt8, XB5845204, stx1b, syt2, unc13c, cplx4, LOC100496796, stxbp3, sv2a, unc13a, snap23, LOC100497338, rasef, cplx2, snca, rph3al, doc2b, syt5, cadps
